Gene list: cold
Species: Homo sapiens
Database: Harmonizome dataset GeneRIF Biological Term Annotations
Description: A group of disorders affecting the bronchi and the lung parenchyma. It is characterized by chronic and irreversible obstruction of the airflow. It includes chronic bronchitis and pulmonary emphysema.. A disease of chronic diffuse irreversible airflow obstruction. Subcategories of COPD include CHRONIC BRONCHITIS and PULMONARY EMPHYSEMA.|A chronic and progressive lung disorder characterized by the loss of elasticity of the bronchial tree and the air sacs, destruction of the air sacs wall, thickening of the bronchial wall, and mucous accumulation in the bronchial tree. The pathologic changes result in the disruption of the air flow in the bronchial airways. Signs and symptoms include shortness of breath, wheezing, productive cough, and chest tightness. The two main types of chronic obstructive pulmonary disease are chronic obstructive bronchitis and emphysema. (Experimental Factor Ontology, EFO_0000341)
Set type: biological term
Association: gene-biological term associations from literature-supported statements describing functions of genes
Measurement: association by literature curation

Genes (65):
- KCNJ6 (potassium inwardly rectifying channel subfamily J member 6)
- MAOA (monoamine oxidase A)
- PF4 (platelet factor 4)
- CHRM3 (cholinergic receptor muscarinic 3)
- TRPV3 (transient receptor potential cation channel subfamily V member 3)
- TRPM8 (transient receptor potential cation channel subfamily M member 8)
- TP53 (tumor protein p53)
- IGF1 (insulin like growth factor 1)
- NLRP3 (NLR family pyrin domain containing 3)
- PPARGC1A (PPARG coactivator 1 alpha)
- SCGB3A2 (secretoglobin family 3A member 2)
- PAX5 (paired box 5)
- SSTR2 (somatostatin receptor 2)
- UCP1 (uncoupling protein 1)
- GHRL (ghrelin and obestatin prepropeptide)
- TRPC5 (transient receptor potential cation channel subfamily C member 5)
- MSRB3 (methionine sulfoxide reductase B3)
- SCN10A (sodium voltage-gated channel alpha subunit 10)
- MMP2 (matrix metallopeptidase 2)
- MIR31 (microRNA 31)
- AKT1 (AKT serine/threonine kinase 1)
- LPL (lipoprotein lipase)
- CHGA (chromogranin A)
- TLR4 (toll like receptor 4)
- IL1B (interleukin 1 beta)
- BRAF (B-Raf proto-oncogene, serine/threonine kinase)
- STAT3 (signal transducer and activator of transcription 3)
- CCL2 (C-C motif chemokine ligand 2)
- ADRB2 (adrenoceptor beta 2)
- WNK1 (WNK lysine deficient protein kinase 1)
- SLC6A3 (solute carrier family 6 member 3)
- GNB3 (G protein subunit beta 3)
- DHRS4 (dehydrogenase/reductase 4)
- UCP3 (uncoupling protein 3)
- IRF4 (interferon regulatory factor 4)
- RET (ret proto-oncogene)
- CXCR2 (C-X-C motif chemokine receptor 2)
- PPBP (pro-platelet basic protein)
- PARP1 (poly(ADP-ribose) polymerase 1)
- MIR130B (microRNA 130b)
- ACE2 (angiotensin converting enzyme 2)
- ADRA2C (adrenoceptor alpha 2C)
- CYB561 (cytochrome b561)
- SELP (selectin P)
- C1S (complement C1s)
- CCND1 (cyclin D1)
- HSPA1A (heat shock protein family A (Hsp70) member 1A)
- ANGPTL8 (angiopoietin like 8)
- ADD1 (adducin 1)
- TRPA1 (transient receptor potential cation channel subfamily A member 1)
- SCN4A (sodium voltage-gated channel alpha subunit 4)
- LEP (leptin)
- TG (thyroglobulin)
- YBX1 (Y-box binding protein 1)
- ABCC11 (ATP binding cassette subfamily C member 11)
- CIRBP (cold inducible RNA binding protein)
- NLRP12 (NLR family pyrin domain containing 12)
- HIF1A (hypoxia inducible factor 1 subunit alpha)
- DDAH2 (DDAH family member 2, ADMA-independent)
- YBX3 (Y-box binding protein 3)
- MFN2 (mitofusin 2)
- AICDA (activation induced cytidine deaminase)
- ICAM1 (intercellular adhesion molecule 1)
- AKR1B1 (aldo-keto reductase family 1 member B)
- HMOX1 (heme oxygenase 1)
